RNA5SP359 (Homo sapiens): relations recorded in curated interaction databases

RNA5SP359 interacts with RIGI (BioGRID) [PMID 32513696].